GO term: fever generation
Species: Canis lupus familiaris
Database: Gene Ontology annotations
Description: The heat generation process that results in a rise in body temperature above the normal, often as a response to infection.
Identifier: GO:0001660
Parent terms: is a acute-phase response; is a heat generation
Aspect: biological process
Evidence codes: IEA electronic annotation

Genes annotated directly (2):
- IL1B (interleukin 1 beta): involved in, IEA
- IL1A (interleukin 1 alpha): involved in, IEA
